Organism: Homo sapiens
Source: Human Phenotype Ontology gene annotations

Genes with this phenotype in their diseases (10):
- ANKRD55 (ankyrin repeat domain 55): Rheumatoid factor-negative polyarticular juvenile idiopathic arthritis (ORPHA:85408, frequent)
- CD247 (CD247 molecule): Rheumatoid factor-negative polyarticular juvenile idiopathic arthritis (ORPHA:85408, frequent)
- FLT4 (fms related receptor tyrosine kinase 4): Milroy disease (ORPHA:79452, frequent)
- GJC2 (gap junction protein gamma 2): GJC2-related late-onset primary lymphedema (ORPHA:568051, frequent)
- IL2RA (interleukin 2 receptor subunit alpha): Rheumatoid factor-negative polyarticular juvenile idiopathic arthritis (ORPHA:85408, frequent)
- IL2RB (interleukin 2 receptor subunit beta): Rheumatoid factor-negative polyarticular juvenile idiopathic arthritis (ORPHA:85408, frequent)
- MAFB (MAF bZIP transcription factor B): multicentric carpo-tarsal osteolysis with or without nephropathy (OMIM:166300)
- PTPN2 (protein tyrosine phosphatase non-receptor type 2): Rheumatoid factor-negative polyarticular juvenile idiopathic arthritis (ORPHA:85408, frequent)
- PTPN22 (protein tyrosine phosphatase non-receptor type 22): Rheumatoid factor-negative polyarticular juvenile idiopathic arthritis (ORPHA:85408, frequent)
- STAT4 (signal transducer and activator of transcription 4): Rheumatoid factor-negative polyarticular juvenile idiopathic arthritis (ORPHA:85408, frequent)

Phenotype: Ankle swelling
Identifier: HP:0001785
Parent terms: is a Abnormal ankle morphology
